Relations of Homo sapiens NDUFA5 in curated interaction databases, through Pathway Commons

NDUFA5 interacts with ABCE1 (BioGRID) [PMID 25659154]; ACAD9 (BioGRID) [PMID 32877691]; ADRB2 (BioGRID) [PMID 23798571]; AIFM1 (IntAct/BioGRID) [PMID 29568061]; APOO (BioGRID) [PMID 32877691]; APP (BioGRID) [PMID 21832049]; ARHGAP36 (IntAct/BioGRID) [PMID 32203420]; ASXL1 (BioGRID) [PMID 36180891]; ASXL2 (BioGRID) [PMID 36180891]; ASXL3 (BioGRID) [PMID 36180891]; ATP5F1B (BioGRID) [PMID 31536960]; ATP5PD (BioGRID) [PMID 31536960]; ATP5PO (BioGRID) [PMID 31536960]; ATP6V1B2 (BioGRID) [PMID 31536960]; AUH (BioGRID) [PMID 32877691]; AURKAIP1 (IntAct/BioGRID) [PMID 29568061]; AURKB (BioGRID) [PMID 31586073]; BABAM1 (IntAct/BioGRID) [PMID 19615732]; BAG3 (BioGRID) [PMID 35066290]; C15orf48 (BioGRID) [PMID 27499296]; C1QBP (BioGRID) [PMID 32877691]; C8orf82 (BioGRID) [PMID 32877691]; CANX (BioGRID) [PMID 31536960]; CAPZB (BioGRID) [PMID 35271311]; CBX1 (BioGRID) [PMID 35271311].
NDUFA5 interacts with CBY2 (IntAct/BioGRID) [PMID 27107012]; CCDC85B (IntAct/BioGRID/HPRD) [PMID 16189514]; CCDC90B (BioGRID) [PMID 32877691]; CCNF (BioGRID) [PMID 33729478]; CDC42 (BioGRID) [PMID 31871319]; CEP128 (IntAct/BioGRID) [PMID 26638075]; CEP152 (IntAct/BioGRID) [PMID 26638075]; CHCHD1 (BioGRID) [PMID 32877691]; CHCHD10 (BioGRID) [PMID 27499296]; CISD3 (BioGRID) [PMID 27499296]; CLEC16A (BioGRID) [PMID 36538041]; CLPB (BioGRID) [PMID 32877691]; CLPP (BioGRID) [PMID 32628020]; COG6 (IntAct/BioGRID) [PMID 27107012]; COQ9 (BioGRID) [PMID 27499296]; CORO1C (BioGRID) [PMID 31536960]; COX14 (IntAct/BioGRID) [PMID 29568061]; COX15 (IntAct/BioGRID) [PMID 29128334, 32877691]; COX4I1 (IntAct/BioGRID) [PMID 29568061, 34079125]; COX6A1 (BioGRID) [PMID 31536960]; COX6C (BioGRID) [PMID 31536960]; CRYZ (BioGRID) [PMID 32877691]; CS (BioGRID) [PMID 32877691]; CUL3 (IntAct/BioGRID) [PMID 21145461, 35563538]; CYB5A (BioGRID) [PMID 31536960].
NDUFA5 interacts with DAZAP2 (IntAct/BioGRID/HPRD) [PMID 16189514]; DCTN1 (IntAct/BioGRID) [PMID 26638075]; DDX28 (BioGRID) [PMID 32877691]; DHRS4 (BioGRID) [PMID 27499296]; DHX30 (BioGRID) [PMID 32877691]; DIABLO (BioGRID) [PMID 32877691]; DMWD (IntAct/BioGRID) [PMID 19615732]; DNAJA3 (BioGRID) [PMID 33957083]; DNAJB8 (BioGRID) [PMID 33957083]; DNAJC15 (BioGRID) [PMID 33957083]; DNAJC19 (BioGRID) [PMID 33957083]; DNAJC28 (BioGRID) [PMID 33957083]; DNAJC30 (BioGRID) [PMID 33957083, 33961781]; DNAJC4 (BioGRID) [PMID 33957083]; DPP4 (BioGRID) [PMID 34709727]; EFTUD2 (BioGRID) [PMID 28515276]; EGLN3 (BioGRID) [PMID 26972000]; ESR2 (BioGRID) [PMID 29509190]; EWSR1 (BioGRID) [PMID 22939629]; EXD2 (BioGRID) [PMID 32877691]; FASTKD2 (BioGRID) [PMID 32877691]; FASTKD3 (BioGRID) [PMID 32877691]; FASTKD5 (BioGRID) [PMID 32877691]; FHIP1B (IntAct) [PMID 34882091]; FHIP2B (IntAct) [PMID 34882091].
NDUFA5 interacts with FN1 (IntAct/BioGRID) [PMID 19738201]; FOXRED1 (BioGRID) [PMID 25678554]; GATD3 (BioGRID) [PMID 32877691]; GCN1 (BioGRID) [PMID 22939629]; GFM1 (BioGRID) [PMID 32877691]; GFM2 (BioGRID) [PMID 32877691]; GOLGA2 (IntAct/BioGRID) [PMID 27107012]; GOLT1B (IntAct/BioGRID) [PMID 26496610]; GRSF1 (BioGRID) [PMID 29395067, 32877691]; H4C1 (BioGRID) [PMID 30804502]; H4C11 (BioGRID) [PMID 30804502]; H4C12 (BioGRID) [PMID 30804502]; H4C13 (BioGRID) [PMID 30804502]; H4C14 (BioGRID) [PMID 30804502]; H4C15 (BioGRID) [PMID 30804502]; H4C16 (BioGRID) [PMID 30804502]; H4C2 (BioGRID) [PMID 30804502]; H4C3 (BioGRID) [PMID 30804502]; H4C4 (BioGRID) [PMID 30804502]; H4C5 (BioGRID) [PMID 30804502]; H4C6 (BioGRID) [PMID 30804502]; H4C8 (BioGRID) [PMID 30804502]; H4C9 (BioGRID) [PMID 30804502]; HADHB (BioGRID) [PMID 31536960]; HDAC4 (BioGRID) [PMID 27684187].
NDUFA5 interacts with HINT2 (BioGRID) [PMID 32877691]; HNF4A (BIND) [PMID 14988562]; HSCB (IntAct/BioGRID) [PMID 28380382, 33957083]; HSPA8 (BioGRID) [PMID 32687490]; HSPA9 (BioGRID) [PMID 33957083]; HSPD1 (IntAct/BioGRID) [PMID 29568061]; IMMP1L (IntAct/BioGRID) [PMID 31617661]; IMMP2L (IntAct/BioGRID) [PMID 31617661]; INS (BioGRID) [PMID 32457219]; ITFG1 (BioGRID) [PMID 25437307]; JMJD6 (IntAct/BioGRID) [PMID 24981860]; KAT5 (IntAct) [PMID 32814053]; KAT6A (BioGRID) [PMID 36180891]; KLF16 (IntAct/BioGRID) [PMID 35140242]; LMBR1L (BioGRID) [PMID 31073040]; LMO3 (IntAct) [PMID 32814053]; LONP1 (BioGRID) [PMID 32877691]; LRPPRC (BioGRID) [PMID 32877691]; LRRK2 (IntAct) [PMID 31046837]; MAD2L2 (IntAct/BioGRID) [PMID 29656893]; MAIP1 (BioGRID) [PMID 27499296]; MAP4K1 (BioGRID) [PMID 32640226]; MAPT (IntAct) [PMID 35063084]; MCCC2 (BioGRID) [PMID 31536960]; MCU (BioGRID) [PMID 32877691].
NDUFA5 interacts with MCUB (BioGRID) [PMID 32877691]; MCUR1 (BioGRID) [PMID 32877691]; MDH2 (BioGRID) [PMID 32877691]; METTL15 (BioGRID) [PMID 32877691]; METTL17 (BioGRID) [PMID 32877691]; MGST3 (IntAct) [PMID 29568061]; MRM1 (BioGRID) [PMID 29568061]; MRPL11 (BioGRID) [PMID 32877691]; MRPL58 (BioGRID) [PMID 32877691]; MRPS12 (BioGRID) [PMID 32877691]; MRPS26 (BioGRID) [PMID 32877691]; MRRF (BioGRID) [PMID 32877691]; MT-ND1 (IntAct) [PMID 19688755]; MT-ND4 (IntAct) [PMID 19688755]; MTCH2 (BioGRID) [PMID 31536960, 32877691]; MTERF3 (BioGRID) [PMID 32877691]; MTFMT (BioGRID) [PMID 32877691]; MTG1 (BioGRID) [PMID 32877691]; MTG2 (BioGRID) [PMID 32877691]; MTIF2 (BioGRID) [PMID 32877691]; MTIF3 (BioGRID) [PMID 32877691]; MTNAP1 (BioGRID) [PMID 32877691]; MTRES1 (BioGRID) [PMID 32877691]; MTRF1 (BioGRID) [PMID 32877691]; MTRF1L (BioGRID) [PMID 32877691].
NDUFA5 interacts with MTRFR (BioGRID) [PMID 32877691]; MYC (IntAct/BioGRID) [PMID 17314511, 35013218]; MYCN (BioGRID) [PMID 35013218]; NDUFA1 (BioGRID) [PMID 33961781]; NDUFA10 (IntAct/BioGRID) [PMID 19688755, 30021884]; NDUFA11 (IntAct/BioGRID) [PMID 19688755, 24344204]; NDUFA12 (IntAct/BioGRID) [PMID 19688755, 24344204]; NDUFA13 (IntAct/BioGRID) [PMID 19688755, 24344204, 33961781]; NDUFA2 (IntAct) [PMID 19688755]; NDUFA4 (IntAct/BioGRID) [PMID 19688755, 27499296]; NDUFA6 (IntAct) [PMID 12611891, 19688755]; NDUFA7 (IntAct/BioGRID) [PMID 19688755, 30021884]; NDUFA8 (IntAct/BioGRID) [PMID 19688755, 31536960]; NDUFA9 (IntAct/BioGRID) [PMID 19688755, 24344204, 33961781]; NDUFAF4 (BioGRID) [PMID 27499296, 33961781]; NDUFAF8 (BioGRID) [PMID 27499296]; NDUFB1 (IntAct/BioGRID/HPRD) [PMID 16189514]; NDUFB10 (IntAct/BioGRID) [PMID 19688755, 22939629]; NDUFB11 (IntAct/BioGRID) [PMID 19688755, 31536960, 33961781]; NDUFB3 (IntAct/BioGRID) [PMID 19688755, 33961781]; NDUFB5 (IntAct/BioGRID) [PMID 19688755, 33961781]; NDUFB7 (IntAct) [PMID 19688755]; NDUFB8 (IntAct) [PMID 19688755]; NDUFB9 (IntAct/BioGRID) [PMID 19688755, 22939629, 31536960]; NDUFC2 (IntAct) [PMID 19688755].
NDUFA5 interacts with NDUFS1 (IntAct/BioGRID) [PMID 19688755, 31536960]; NDUFS2 (IntAct) [PMID 19688755]; NDUFS3 (IntAct/BioGRID) [PMID 19688755, 22939629, 24344204, 26186194, 27499296, 28514442 and 2 more]; NDUFS4 (IntAct) [PMID 19688755]; NDUFS5 (IntAct/BioGRID) [PMID 19688755, 24344204]; NDUFS6 (IntAct/BioGRID) [PMID 19688755, 33961781]; NDUFS7 (IntAct/BioGRID) [PMID 19688755, 24344204, 33961781]; NDUFS8 (IntAct/BioGRID) [PMID 19688755, 31536960]; NDUFV1 (IntAct) [PMID 19688755]; NDUFV2 (IntAct) [PMID 19688755]; NDUFV3 (IntAct/BioGRID) [PMID 19688755, 33961781]; NGRN (BioGRID) [PMID 32877691]; NR2C2 (BioGRID) [PMID 30463901]; NUDCD1 (IntAct) [PMID 29021621]; OTC (BioGRID) [PMID 32877691]; OTULIN (BioGRID) [PMID 36398858]; PARL (IntAct/BioGRID) [PMID 31617661]; PDHB (BioGRID) [PMID 31536960]; PDK1 (IntAct/BioGRID) [PMID 29568061]; PHB1 (BioGRID) [PMID 31536960]; PJA2 (BioGRID) [PMID 35918402]; PLEKHF2 (IntAct/BioGRID) [PMID 32296183]; PMPCA (BioGRID) [PMID 32877691]; PMPCB (BioGRID) [PMID 32877691]; POU5F1 (BioGRID) [PMID 26687479].
NDUFA5 interacts with RAB8A (IntAct/BioGRID) [PMID 27173435]; RAC1 (BioGRID) [PMID 31871319]; RAC2 (BioGRID) [PMID 31871319]; RCN2 (BioGRID) [PMID 31536960]; RHOA (BioGRID) [PMID 31871319]; RHOD (BioGRID) [PMID 31871319]; RHOG (BioGRID) [PMID 31871319]; RMND1 (BioGRID) [PMID 32877691]; RNF43 (BioGRID) [PMID 35676246]; RPUSD3 (BioGRID) [PMID 32877691]; RPUSD4 (BioGRID) [PMID 32877691]; SCO1 (IntAct/BioGRID) [PMID 29568061]; SETDB1 (IntAct) [PMID 32814053]; SFXN1 (IntAct/BioGRID) [PMID 29568061]; SLC25A12 (BioGRID) [PMID 32877691]; SLC25A24 (BioGRID) [PMID 31536960]; SLC25A51 (BioGRID) [PMID 32877691]; SLIRP (BioGRID) [PMID 32877691]; SOAT1 (IntAct/BioGRID) [PMID 29128334]; SQSTM1 (IntAct/BioGRID) [PMID 20562859, 26043024]; SSBP1 (BioGRID) [PMID 32877691]; SURF1 (BioGRID) [PMID 32877691]; TACO1 (BioGRID) [PMID 32877691]; TAGLN (IntAct) [PMID 32774160]; TBRG4 (BioGRID) [PMID 32877691].
NDUFA5 interacts with TCTN2 (IntAct/BioGRID) [PMID 26638075]; TCTN3 (IntAct/BioGRID) [PMID 26638075]; TEFM (BioGRID) [PMID 32877691]; TFAM (BioGRID) [PMID 32877691]; TIMM29 (BioGRID) [PMID 32877691]; TIMMDC1 (BioGRID) [PMID 33961781]; TMEM70 (BioGRID) [PMID 32877691]; TMPRSS4 (BioGRID) [PMID 34709727]; TNFRSF10A (IntAct/BioGRID) [PMID 30833792]; TNIP2 (BioGRID) [PMID 27609421]; TOMM5 (BioGRID) [PMID 31536960]; TRIM67 (BioGRID) [PMID 36215168]; TRMT61B (IntAct/BioGRID) [PMID 29568061]; TRUB2 (BioGRID) [PMID 32877691]; TSFM (BioGRID) [PMID 32877691]; TTR (IntAct/BioGRID) [PMID 32296183]; TUFM (BioGRID) [PMID 32877691]; UQCRC1 (BioGRID) [PMID 31536960]; UQCRC2 (BioGRID) [PMID 31536960]; USP11 (BioGRID) [PMID 36490346]; VAPA (IntAct/BioGRID) [PMID 26496610]; VDAC1 (IntAct/BioGRID) [PMID 29128334, 31536960]; VDAC2 (BioGRID) [PMID 31536960]; VIRMA (BioGRID) [PMID 29507755]; VWA8 (BioGRID) [PMID 32877691].
NDUFA5 interacts with WDR26 (IntAct/BioGRID) [PMID 27173435]; WDR5 (BioGRID) [PMID 33022573]; YWHAG (IntAct) [PMID 32814053]; ZRANB1 (BioGRID) [PMID 35944360].
NDUFA5 is affected by FAD (IntAct) [PMID 14681455, 16756485, 16828051, 24344204, 30030361]; FMN(3-) (IntAct) [PMID 14681455, 16756485, 16828051, 24344204, 30030361]; Fe2S2 iron-sulfur cluster (IntAct) [PMID 14681455, 16756485, 16828051, 24344204, 30030361]; Fe4S4 iron-sulfur cluster (IntAct) [PMID 14681455, 16756485, 16828051, 24344204, 30030361]; iron-sulfur cluster (IntAct) [PMID 14681455, 16756485, 16828051, 24344204, 30030361].
NDUFA5 is in a complex with MT-ND1 (IntAct/CORUM) [PMID 12611891, 14681455, 16756485, 16828051, 24344204, 30030361]; MT-ND2 (IntAct/CORUM) [PMID 12611891, 14681455, 16756485, 16828051, 24344204, 30030361]; MT-ND3 (IntAct/CORUM) [PMID 12611891, 14681455, 16756485, 16828051, 24344204, 30030361]; MT-ND4 (IntAct) [PMID 14681455, 16756485, 16828051, 24344204, 30030361]; MT-ND4L (IntAct/CORUM) [PMID 12611891, 14681455, 16756485, 16828051, 24344204, 30030361]; MT-ND5 (IntAct/CORUM) [PMID 12611891, 14681455, 16756485, 16828051, 24344204, 30030361]; MT-ND6 (IntAct/CORUM) [PMID 12611891, 14681455, 16756485, 16828051, 24344204, 30030361]; NDUFA1 (IntAct/CORUM) [PMID 12611891, 14681455, 16756485, 16828051, 24344204, 30030361]; NDUFA10 (IntAct/CORUM) [PMID 12611891, 14681455, 16756485, 16828051, 24344204, 30030361]; NDUFA11 (IntAct/CORUM) [PMID 12611891, 14681455, 15317750, 16756485, 16828051, 24344204 and 1 more]; NDUFA12 (IntAct/CORUM) [PMID 12611891, 14681455, 15317750, 16756485, 16828051, 24344204 and 1 more]; NDUFA13 (IntAct/CORUM) [PMID 12611891, 14681455, 15317750, 16756485, 16828051, 24344204 and 1 more]; NDUFA2 (IntAct/CORUM) [PMID 12611891, 14681455, 15317750, 16756485, 16828051, 24344204 and 1 more]; NDUFA3 (IntAct/CORUM) [PMID 12611891, 14681455, 16756485, 16828051, 24344204, 30030361]; NDUFA4 (CORUM) [PMID 12611891]; NDUFA6 (IntAct/CORUM) [PMID 12611891, 14681455, 16756485, 16828051, 24344204, 30030361]; NDUFA7 (IntAct/CORUM) [PMID 12611891, 14681455, 15317750, 16756485, 16828051, 24344204 and 1 more]; NDUFA8 (IntAct/CORUM) [PMID 12611891, 14681455, 16756485, 16828051, 24344204, 30030361]; NDUFA9 (IntAct/CORUM) [PMID 12611891, 14681455, 16756485, 16828051, 24344204, 30030361]; NDUFAB1 (IntAct/CORUM) [PMID 12611891, 14681455, 16756485, 16828051, 24344204, 30030361]; NDUFB1 (IntAct/CORUM) [PMID 12611891, 14681455, 16756485, 16828051, 24344204, 30030361]; NDUFB10 (IntAct/CORUM) [PMID 12611891, 14681455, 16756485, 16828051, 24344204, 30030361]; NDUFB11 (IntAct/CORUM) [PMID 12611891, 14681455, 16756485, 16828051, 24344204, 30030361]; NDUFB2 (IntAct/CORUM) [PMID 12611891, 14681455, 16756485, 16828051, 24344204, 30030361]; NDUFB3 (IntAct/CORUM) [PMID 12611891, 14681455, 16756485, 16828051, 24344204, 30030361].
NDUFA5 is in a complex with NDUFB4 (IntAct/CORUM) [PMID 12611891, 14681455, 16756485, 16828051, 24344204, 30030361]; NDUFB5 (IntAct/CORUM) [PMID 12611891, 14681455, 16756485, 16828051, 24344204, 30030361]; NDUFB6 (IntAct/CORUM) [PMID 12611891, 14681455, 16756485, 16828051, 24344204, 30030361]; NDUFB7 (IntAct/CORUM) [PMID 12611891, 14681455, 16756485, 16828051, 24344204, 30030361]; NDUFB8 (IntAct/CORUM) [PMID 12611891, 14681455, 16756485, 16828051, 24344204, 30030361]; NDUFB9 (IntAct/CORUM) [PMID 12611891, 14681455, 16756485, 16828051, 24344204, 30030361]; NDUFC1 (IntAct/CORUM) [PMID 12611891, 14681455, 16756485, 16828051, 24344204, 30030361]; NDUFC2 (IntAct/CORUM) [PMID 12611891, 14681455, 16756485, 16828051, 24344204, 30030361]; NDUFS1 (IntAct/CORUM) [PMID 12611891, 14681455, 15317750, 16756485, 16828051, 24344204 and 1 more]; NDUFS2 (IntAct/CORUM) [PMID 12611891, 14681455, 15317750, 16756485, 16828051, 24344204 and 1 more]; NDUFS3 (IntAct/CORUM) [PMID 12611891, 14681455, 15317750, 16756485, 16828051, 24344204 and 1 more]; NDUFS4 (IntAct/CORUM) [PMID 12611891, 14681455, 15317750, 16756485, 16828051, 24344204 and 1 more]; NDUFS5 (IntAct/CORUM) [PMID 12611891, 14681455, 16756485, 16828051, 24344204, 30030361]; NDUFS6 (IntAct/CORUM) [PMID 12611891, 14681455, 15317750, 16756485, 16828051, 24344204 and 1 more]; NDUFS7 (IntAct/CORUM) [PMID 12611891, 14681455, 15317750, 16756485, 16828051, 24344204 and 1 more]; NDUFS8 (IntAct/CORUM) [PMID 12611891, 14681455, 15317750, 16756485, 16828051, 24344204 and 1 more]; NDUFV1 (IntAct/CORUM) [PMID 12611891, 14681455, 15317750, 16756485, 16828051, 24344204 and 1 more]; NDUFV2 (IntAct/CORUM) [PMID 12611891, 14681455, 15317750, 16756485, 16828051, 24344204 and 1 more]; NDUFV3 (IntAct/CORUM) [PMID 12611891, 14681455, 15317750, 16756485, 16828051, 24344204 and 1 more].